Organism: Caenorhabditis elegans
Source: WormEnrichr library Coexpression Predicted GO Biological Process 2018
Set type: genes predicted for the term from their co-expression with genes already linked to it

Genes (73):
- ifet-1 (Translational repressor ifet-1)
- gon-14 (HAT C-terminal dimerization domain-containing protein)
- top-2 (DNA topoisomerase 2 top-2)
- hsr-9 (Protein hsr-9)
- ani-1 (Anillin-like protein 1)
- spn-4 (RRM domain-containing protein)
- hrde-1 (Argonaute protein hrde-1)
- zen-4 (Kinesin-like protein)
- ulp-2 (Ubiquitin-like protease 2;Ubiquitin-like protease family profile domain-containing protein)
- tlk-1 (Protein kinase domain-containing protein;Serine/threonine-protein kinase tousled-like 1)
- hcp-6 (Condensin-2 complex subunit hcp-6)
- mex-1 (C3H1-type domain-containing protein)
- nasp-2 (Tetratricopeptide SHNi-TPR domain-containing protein)
- ztf-8 (C2H2-type domain-containing protein)
- gld-3 (Defective in germ line development protein 3)
- mcm-10 (Protein MCM10 homolog)
- efl-1 (E2F/DP family winged-helix DNA-binding domain-containing protein)
- ced-3 (Cell death protein 3 subunit p17)
- npp-7 (RanBP2-type domain-containing protein)
- scc-1 (Sister chromatid cohesion protein 1)
- daf-18 (Phosphatidylinositol 3,4,5-trisphosphate 3-phosphatase and dual-specificity protein phosphatase daf-18)
- sqv-5 (Chondroitin sulfate synthase sqv-5;Hexosyltransferase)
- tim-1 (Protein timeless homolog)
- smc-4 (Structural maintenance of chromosomes protein 4)
- glp-1 (glp-1/Notch intracellular domain)
- gon-4 (GON-4-like protein)
- rga-3 (Rho-GAP domain-containing protein)
- kin-4 (non-specific serine/threonine protein kinase)
- npp-14 (Nuclear pore complex protein 14)
- cpb-3 (Cytoplasmic polyadenylation element-binding protein 3)
- mei-1 (Meiotic spindle formation protein mei-1)
- cyk-4 (Rac GTPase-activating protein 1)
- pole-1 (DNA polymerase epsilon catalytic subunit)
- srgp-1 (Rho-GAP domain-containing protein)
- mes-4 (Histone-lysine N-methyltransferase mes-4)
- lex-1 (Tat-binding homolog 7)
- xpo-1 (Exportin-1 C-terminal domain-containing protein;Importin N-terminal domain-containing protein)
- pold-1 (DNA polymerase delta catalytic subunit)
- cdc-25.1 (M-phase inducer phosphatase cdc-25.1)
- act-2 (Actin-2)
- sup-17 (Disintegrin and metalloproteinase domain-containing protein 10 homolog)
- jmjd-2 (Lysine-specific demethylase 4)
- hcp-1 (HoloCentric chromosome binding Protein)
- mre-11 (Double-strand break repair protein mre-11)
- wee-1.3 (Membrane-associated tyrosine- and threonine-specific cdc2-inhibitory kinase wee-1.3)
- npp-10 (Nuclear pore complex protein Nup98)
- unc-71 (Disintegrin and metalloproteinase domain-containing protein unc-71)
- par-3 (PDZ domain-containing protein;Partitioning defective protein 3)
- rnp-8 (RRM domain-containing protein)
- mcm-7 (DNA replication licensing factor MCM7)
- ctf-4 (WDHD1/CFT4 second beta-propeller domain-containing protein)
- meg-2 (Protein meg-2)
- him-1 (Structural maintenance of chromosomes protein 1)
- plk-1 (Serine/threonine-protein kinase plk-1)
- samp-1 (Transmembrane protein 201 homolog)
- isw-1 (Chromatin-remodeling complex ATPase chain isw-1)
- rsa-2 (Regulator of spindle assembly protein 2)
- zif-1 (Zinc finger-interacting factor 1)
- puf-6 (Pumilio domain-containing protein 6)
- orc-1 (Origin recognition complex subunit 1)
- pig-1 (Maternal embryonic leucine zipper kinase)
- mcd-1 (Modifier of cell death)
- rcor-1 (REST corepressor rcor-1)
- mex-5 (Zinc finger protein mex-5)
- pup-2 (PAP-associated domain-containing protein)
- scc-3 (Cohesin subunit scc-3)
- cdt-2 (WD_REPEATS_REGION domain-containing protein)
- npp-8 (Nucleoporin Nup133/Nup155-like C-terminal domain-containing protein;Nucleoporin Nup133/Nup155-like N-terminal domain-containing protein;Nucleoporin_N domain-containing protein)
- dscc-1 (Sister chromatid cohesion protein DCC1)
- lin-54 (CRC domain-containing protein;Protein lin-54)
- ergo-1 (Piwi domain-containing protein;Piwi-like protein ergo-1)
- icp-1 (Inner centromere protein ARK-binding domain-containing protein)
- ubr-5 (E3 ubiquitin-protein ligase UBR5)

Gene list: regulation of embryonic development (GO:0045995)
